PMC9381113-mcr-21-0477 Supplementary File 5 supps5.xlsx-Sheet1-VPRBP High AR UP
Homo sapiens, Enrichr library Rummagene signatures

Study: PMC9381113
Set type: gene sets mined from supplementary tables of open-access papers
Resource: https://rummagene.com/

Labelled up (142):
AKAP12, AKT3, ALPG, ALPI, ALPP, APPBP2, APPL1, AR, ATF6, ATM, BARD1, BRAF, BRCA1, CASP8, CCNE2, CDC14B, CDC14C, CDC42, CDC6, CDK14, CDK2, CDK8, CDKL5, CDKN1B, CHUK,
CPD, CREB1, CREB3L2, CREBBP, CRISP1, CTDSP2, CTNNB1, DHCR24, DHX15, DNAJA1, DNAJB9, DYNLL2, E2F2, E2F3, EGFR, EP300, EVI5, FADS1, GNAI3, GSK3B, GSR, HERC3, HIP1, HMGCR, HMGCS1,
HSP90AA1, HSP90AA4P, IGF1R, INSIG1, IQGAP2, ITGAV, KAT2B, KAT7, KDM3A, KDM4C, KIAA1217, KRAS, LATS2, LMAN1, MAP2K1, MAP2K4, MAPK1, MAPK14, MAPK8, MDM2, MED1, MMP16, NCOA2, NCOA3, NCOA4,
NCOA6, NCOR1, NGLY1, NLGN4X, NLGN4Y, NPAT, NPEPPS, NR2C2, NRAS, NRIP1, NUP214, PAWR, PDPK1, PDPK2P, PGM3, PIAS1, PIAS2, PIAS3, PIK3CA, PIK3CB, PIK3CG, PLCB1, PRKDC, PTK2, PTPN21,
PTPN9, RAF1, RANBP9, RB1, RCHY1, REL, RHOA, RNF6, ROCK1, ROCK2, RPS6KA3, SCD, SEC24D, SENP1, SIN3A, SIRT1, SKAP2, SLC30A7, SLC38A2, SMAD4, SMARCA2, SMARCC1, SNURF, SOS1, SOS2,
SP1, SPCS3, SRY, STEAP2, TCF4, TMF1, TPD52, TRPS1, UBA3, UBE2D3, UBE2J1, UBE3A, UNC13B, ZBTB10, ZFHX4, ZMIZ1, ZNF318
